# FEZF2+ SH2D1B+ Layer 5-6 Glutamatergic Neuron CL0000679

Organism: Homo sapiens
Source: Enrichr library Azimuth Cell Types 2021
Set type: marker genes of a cell type
Resource: https://azimuth.hubmapconsortium.org/

Genes (10):
- PRKY (protein kinase Y-linked (pseudogene))
- SEMA5A (semaphorin 5A)
- DDX3Y (DEAD-box helicase 3 Y-linked)
- DDR2 (discoidin domain receptor tyrosine kinase 2)
- FEZF2 (FEZ family zinc finger 2)
- USP9Y (ubiquitin specific peptidase 9 Y-linked)
- DCHS2 (dachsous cadherin-related 2)
- SEMA3E (semaphorin 3E)
- SH2D1B (SH2 domain containing 1B)
- NLGN4Y (neuroligin 4 Y-linked)
